Dnal1
Mus musculus, miEAA, miRTarBase mature

microRNAs (8):
- mmu-miR-3064-5p
- mmu-miR-3085-3p
- mmu-miR-3087-3p
- mmu-miR-129-2-3p
- mmu-miR-3470b
- mmu-miR-129-1-3p
- mmu-miR-1896
- mmu-miR-712-5p
